regulation of TOR signaling
Homo sapiens, miEAA, miRPathDB GO Biological process mature

microRNAs (5):
hsa-miR-128-3p, hsa-miR-138-5p, hsa-miR-431-3p, hsa-miR-494-3p, hsa-miR-93-5p
